# mitotic DNA replication termination

Organism: Candida dubliniensis CD36
Source: Gene Ontology annotations
Aspect: biological process
Evidence codes: IEA electronic annotation

Any DNA replication termination involved in mitotic cell cycle DNA replication.

Genes annotated directly (1):
- CD36_05460 (uncharacterized protein): acts upstream of or within, IEA

Identifier: GO:1902979
Synonyms: DNA replication termination involved in mitotic cell cycle DNA replication
Parent terms: is a nuclear DNA replication termination; is a mitotic cell cycle process; part of mitotic DNA replication
